Organism: Canis lupus familiaris
Source: Gene Ontology annotations
Aspect: cellular component
Evidence codes: IEA electronic annotation

Genes annotated directly (2):
- EIF3A (eukaryotic translation initiation factor 3 subunit A): part of, IEA
- EIF1AX (eukaryotic translation initiation factor 1A X-linked): part of, IEA

GO term: multi-eIF complex
A multifactor complex composed of multiple translation initiation factors and the initiatior tRNAiMet, which is ready to bind to the small (40S) ribosome to form the 43S preinitiation complex. In S. cerevisiae, this complex is composed of eIF1, eIF2, eIF3, and eIF5.
Identifier: GO:0043614
Synonyms: multifactor translation initiation factor (eIF) complex
Parent terms: is a ribonucleoprotein complex; part of cytoplasm
